# phosphotransferase activity, alcohol group as acceptor

Organism: Homo sapiens
Source: Gene Ontology annotations
Aspect: molecular function
Further genes annotated only to more specific terms: 662
Evidence codes: IBA biological aspect of ancestor; IDA direct assay; IEA electronic annotation; TAS traceable author statement

Catalysis of the transfer of a phosphorus-containing group from one compound (donor) to an alcohol group (acceptor).

Genes annotated directly (2):
- FAM20B (FAM20B glycosaminoglycan xylosylkinase): enables, IDA PMID:19473117; TAS; IBA
- POMK (protein O-mannose kinase): enables, IDA PMID:23929950; IBA

Genes annotated directly: enables, IEA (11):
- ADPGK (ADP dependent glucokinase)
- PIK3C3 (phosphatidylinositol 3-kinase catalytic subunit type 3)
- GK2 (glycerol kinase 2)
- PDXK (pyridoxal kinase)
- GK3 (glycerol kinase 3)
- G6PC1 (glucose-6-phosphatase catalytic subunit 1)
- GALK2 (galactokinase 2)
- GK5 (glycerol kinase 5)
- FGGY (FGGY carbohydrate kinase domain containing)
- GALK1 (galactokinase 1)
- GK (glycerol kinase)

Shown not to apply (1):
- FAM20A (FAM20A golgi associated secretory pathway pseudokinase): enables, IBA

Identifier: GO:0016773
Parent terms: is a transferase activity, transferring phosphorus-containing groups
Child terms with annotated genes: tRNA 2'-phosphotransferase activity (2); NAD+ kinase activity (2); adenylylsulfate kinase activity (2); choline kinase activity (2); dephospho-CoA kinase activity (2); ATP-dependent diacylglycerol kinase activity (11); dolichol kinase activity (1); ethanolamine kinase activity (4); galactokinase activity (2); glycerol kinase activity (4); glycerone kinase activity (1); hexokinase activity (6); ketohexokinase activity (1); mevalonate kinase activity (1); pantothenate kinase activity (3); protein kinase activity (565); pyruvate kinase activity (2); ribokinase activity (1); D-xylulokinase activity (1); phosphofructokinase activity (7); pyridoxal kinase activity (1); sphingosine kinase activity (2); riboflavin kinase activity (1); glycerate kinase activity (1); N-acylmannosamine kinase activity (2); D-ribulokinase activity (1); nucleoside kinase activity (7); N-acetylgalactosamine kinase activity (1); ADP-specific glucokinase activity (1); L-seryl-tRNA(Sec) kinase activity (1); gluconokinase activity (1); acylglycerol kinase activity (2); alkylglycerol kinase activity (3); glucosamine kinase activity (1); glucose-1,6-bisphosphate synthase activity (1); hydroxylysine kinase activity (1); nucleoside phosphotransferase activity (1); fucokinase activity (1); ribosylnicotinamide kinase activity (3); sedoheptulokinase activity (1); triokinase activity (1); polynucleotide 5'-hydroxyl-kinase activity (4); inositol tetrakisphosphate kinase activity (2); inositol trisphosphate kinase activity (5); phosphatidylinositol kinase activity (26); inositol 5-diphosphate pentakisphosphate 5-kinase activity (3); diphosphoinositol tetrakisphosphate kinase activity (3); nicotinate riboside kinase activity (3); protein-ribulosamine 3-kinase activity (2); inositol pentakisphosphate kinase activity (1)
